slow muscle cell somite 7
Danio rerio, ZFIN single-gene phenotypes, by affected structure or process

A muscle cell that is small, darkly colored, with high lipid and mitochondrial content. Slow muscle cells are located superficial to the fast muscle cell in the myotome of somite 7.

Identifier: ZFA:0000973
Synonyms: slow muscle cells somite 7
Parent terms: is a slow muscle cell; part of myotome somite 7
Aspect: zebrafish anatomy

Genes whose perturbation gives this phenotype (1):
- tpm3 (tropomyosin 3): (spatial pattern) WT + MO2-tpm3 ZDB-PUB-170905-7; (spatial pattern) WT + MO1-tpm3 ZDB-PUB-170905-7
